Disease: pretibial dystrophic epidermolysis bullosa
Species: Rattus norvegicus
Database: Alliance of Genome Resources disease annotations
Description: An epidermolysis bullosa dystrophica that is characterized by recurrent blistering and scarring, mainly in the pretibial area and that has material basis in heterozygous or compound heterozygous mutation in the type VII collagen gene (COL7A1) on chromosome 3p21. The lesions often show lichenoid features. Pretibial epidermolysis bullosa is allelic to autosomal dominant and recessive dystrophic epidermolysis bullosa.
Identifier: DOID:0080988
Synonyms: Epidermolysis Bullosa Dystrophica, Pretibial; pretibial DEB; Pretibial Epidermolysis Bullosa
Parent terms: is a epidermolysis bullosa dystrophica
Evidence codes: IEA electronic annotation

Associated genes (1):
- Col7a1 (collagen type VII alpha 1 chain): implicated via orthology, IEA based on COL7A1 (Hsa)
